phosphorelay sensor kinase activity
Candidozyma auris, Gene Ontology annotations

Catalysis of the phosphorylation of a histidine residue in response to detection of an extracellular signal such as a chemical ligand or change in environment, to initiate a change in cell state or activity. The two-component sensor is a histidine kinase that autophosphorylates a histidine residue in its active site. The phosphate is then transferred to an aspartate residue in a downstream response regulator, to trigger a response.

Identifier: GO:0000155
Parent terms: is a protein histidine kinase activity; is a molecular sensor activity
Aspect: molecular function
Evidence codes: IEA electronic annotation

Genes annotated directly: enables, IEA (4):
B9J08_001959 CJI97_001631 B9J08_002150 CJI97_002144
